Organism: Xenopus laevis
Source: Alliance of Genome Resources disease annotations
Further genes annotated only to more specific terms: 359
Evidence codes: IEA electronic annotation

Associated genes (8):
- apold1.L (apolipoprotein L domain containing 1 L homeolog): implicated via orthology, IEA based on APOLD1 (Hsa)
- apold1.S (apolipoprotein L domain containing 1 S homeolog): implicated via orthology, IEA based on APOLD1 (Hsa)
- f7.S (coagulation factor 7 (serum prothrombin conversion accelerator) S homeolog): implicated via orthology, IEA based on F7 (Hsa)
- ggcx.L (gamma-glutamyl carboxylase L homeolog): implicated via orthology, IEA based on GGCX (Hsa)
- jak2.L (Janus kinase 2 (a protein tyrosine kinase) L homeolog): implicated via orthology, IEA based on JAK2 (Hsa)
- jak2.S (Janus kinase 2 (a protein tyrosine kinase) S homeolog): implicated via orthology, IEA based on JAK2 (Hsa)
- klkb1.L (kallikrein B1 L homeolog): implicated via orthology, IEA based on KLKB1 (Hsa)
- plat.L (plasminogen activator, tissue L homeolog): marker via orthology, IEA based on PLAT (Hsa)

Disease: blood coagulation disease
A hematopoietic system disease that is characterized by abnormal blood clotting or bleeding.
Identifier: DOID:1247
Synonyms: abnormality of coagulation; blood coagulation disorder; blood coagulation disorders; postpartum coagulation defect; postpartum coagulation defect with delivery
Parent terms: is a hematopoietic system disease
Child terms with annotated genes: hemophilia (30); disseminated intravascular coagulation (18); hemorrhagic disease (356); thrombophilia (34); purpura (35); Inherited Blood Coagulation Disease (90); Coagulation Protein Disorders (46)
